# PAPA syndrome

Organism: Danio rerio
Source: Alliance of Genome Resources disease annotations
Evidence codes: IEA electronic annotation

A syndrome that is characterized by pyoderma gangrenosum, pyogenic arthritis, acne and suppurative hidradenitis and heterozygous mutation in the PSTPIP1 gene on chromosome 15q24.

Associated genes (2):
- pstpip1b (proline-serine-threonine phosphatase interacting protein 1b): implicated via orthology, IEA based on PSTPIP1 (Hsa)
- pstpip1a (proline-serine-threonine phosphatase interacting protein 1a): implicated via orthology, IEA based on PSTPIP1 (Hsa)

Identifier: DOID:0080519
Synonyms: familial recurrent arthritis; FRA; PAPAS; PYOGENIC ARTHRITIS-PYODERMA GANGRENOSUM-ACNE SYNDROME; pyogenic arthritis, pyoderma gangrenosum, and acne; pyogenic arthritis, pyoderma gangrenosum, and severe cystic acne
Parent terms: is a autosomal dominant disease; is a syndrome; is a acne; is a septic arthritis; is a pyoderma gangrenosum
